hepatic coma
Homo sapiens, Harmonizome dataset DISEASES Text-mining Gene-Disease Association Evidence Scores

Set type: disease
Association: gene-disease associations from automated text-mining of biomedical literature
Measurement: association by text-mining

Genes (56):
F2, ALB, GOT2, GOT1, AHSG, ACD, TSPO, AFP, IFNGR2, SHD, PIM3, ABAT, HRH3, ACADVL, ABCB6, GPT, TTR, BCHE, CYP4V2, SERPINC1, PIM2, AAAS, POMC, FBXL20, ALPG,
ALPP, ALPL, CDIPT, FAH, MAOB, MARS1, LDHC, TH, CHAT, ASS1, INS, OGDH, NME1-NME2, GGT1, OR10K2, TKT, OTC, RAF1, SOS1, GCG, CCK, NME2, PTGIR, F7, EPHA2,
SCN1A, HBE1, F3, DBH, AIF1, GLUL
